Organism: Homo sapiens
Source: Alliance of Genome Resources disease annotations
Evidence codes: IAGP association of genotype and phenotype; IEA electronic annotation

Associated genes (1):
- BCS1L (BCS1 ubiquinol-cytochrome c reductase complex chaperone): implicated, IAGP | implicated via orthology, IEA based on BCS1 (Sce)

Disease: Bjornstad syndrome
A syndrome that is characterized by early onset of hearing loss and hair loss due to pili torti, has material basis in homozygous or compound heterozygous mutation in the BCS1L gene on chromosome 2q35.
Identifier: DOID:0050677
Synonyms: BJS; deafness and pili torti, Bjornstad type; deafness-pili torti-hypogonadism syndrome; pili torti and nerve deafness; pili torti-deafness syndrome; pili torti-sensorineural hearing loss
Parent terms: is a autosomal recessive disease; is a sensorineural hearing loss; is a syndrome; is a hair disease; is a mitochondrial metabolism disease
